# LINC01422

Organism: Homo sapiens
Source: Enrichr library lncHUB lncRNA Co-Expression
Set type: genes whose expression correlates most with the named gene across public RNA-seq samples
Resource: https://amp.pharm.mssm.edu/lnchub/

Genes (100):
AGO3, ZNF70, ARL17B, TSSK4, NFAT5, N4BP2L2, ATXN3, MYCBP2, NKTR, FAM186B, KMT2C, HELZ, MACF1, KANSL1, SHPRH, ANKAR, ARID1B, SPDYE16, BAZ2B, DDHD1, ARL17A, USF3, TAS2R3, ANKRD36, USP34,
ZNF141, ATM, OR52B6, RBM33, DNHD1, BDP1, KMT2A, PAN3, NPIPB8, CARF, NPIPB5, MDM4, C11orf65, BIRC6, SREK1, TAS2R4, SPDYE9, HMBOX1, ZNF154, PIKFYVE, KMT2D, WDFY2, RGL4, GPATCH2L, SPDYE1,
LRRC37A, GCNT7, ZNF852, CARD8, TET2, ZNF808, ZMYM6, ZNF782, SPDYE6, PROX2, OCLM, SPATA31G1, PHC3, INO80D, ANKRD44, CHD9, SPDYE21, SPDYE5, EBLN2, POU5F2, NPIPB9, HELB, GPR52, VPS13C, TUT4,
SMG1, DNAH1, CNTRL, DDX17, ATAD2B, PNISR, CCDC200, SPDYE2B, NBPF19, ZNF81, TNRC6B, SPDYE2, NUTM2G, ASH1L, MYSM1, RC3H1, ZBTB37, ANKRD36B, OR52H1, UBN2, BPTF, LRRC37A2, BTBD18, CD160, OGT
